Organism: Rattus norvegicus
Source: Alliance of Genome Resources disease annotations
Evidence codes: IEA electronic annotation

Associated genes (1):
- Il4r (interleukin 4 receptor): implicated via orthology, IEA based on IL4R (Hsa)

Disease: renal tuberculosis
An urogenital tuberculosis that results in formation of granulomas located in kidney.
Identifier: DOID:9733
Synonyms: Renal Tuberculoses; tuberculosis of kidney
Parent terms: is a urogenital tuberculosis; is a kidney disease
